ZNF551 (zinc finger protein 551)
Homo sapiens, ChEA3 tissue library, lung

Content: genes co-expressed with the factor in samples of this tissue

Co-expressed genes (300):
BRIP1, CDCA7, MTBP, MRPL30, MTFMT, NDC80, DFFA, SPC24, SHQ1, ZNF544, RBBP5, SGO2, TYW1B, ADIPOQ, ERCC6L, METTL8, CEP152, RDM1, NUP43, GUF1, SUV39H2, KNL1, FAM86C2P, CCL28, STIL,
LRR1, BPHL, ANLN, AFG2A, DBF4, RPS20P22, RP11-113C12.2, LRRC37A9P, RPL23P4, ZNF525, SMYD4, GTF2H3, RBM28, SLC10A1, KNTC1, EXOSC2, RP11-368M16.6, AL358852.1, RPL5P20, ETFBKMT, AP000797.2, PSMD7P1, AC006509.4, WDR3, CCNF,
POLN, MGA, OR13I1P, CTA-246H3.11, TPGS1, PM20D2, WDR43, THOC5, RPGRIP1L, C17orf75, TUBGCP5, SCO1, SLC35D4, DDIAS, CYP27C1, ZNF234, IGBP1P1, NUP155, CENPL, POLR1B, ZNF417, WDR75, RPL23AP61, ZNF587, ZNF814,
RPL5P7, NVL, DPY19L1P1, RND3, DNAJC14, RPL23AP17, POLQ, RP11-124D2.7, HELLS, ZNF724, ANAPC1, NAA25, RP4-613B23.5, HSPE1P2, NOTO, EBNA1BP2, POLR1E, NAA15, DLEU1, NETO2, RP11-113K21.1, KBTBD6, EME1, BEAN1, AC027612.1,
RP11-97F8.1, RPS3P1, DEFB133, ZNF736P1Y, RP11-585K6.2, RPL7L1, ZNF280C, PTCHD3P2, AC080002.1, SRP19, MS4A5, MTPAP, PPAT, SMCO1, AC007387.2, KLF2P1, TRMT112P1, RPL29P12, CTD-2623N2.3, FBXO5, SNRPGP2, RPL23AP15, ZYG11A, XYLB, XRCC6P1,
ZNF484, DLGAP5, RP11-775L16.1, EVX2, ZNF557, PMS1, RIF1, RP5-882O7.1, CTD-3006G17.2, C19orf44, NAPB, BUB1, NFS1, SEH1L, ZNF43, RP11-630I5.1, AC066692.3, STK33P1, RP11-485M7.1, UBAC1, CENPM, NOL11, WDR76, TEX15, AC007325.1,
NOL10, SFXN2, HCAR1, HYLS1, WDHD1, ANAPC15, PCNX4, ASPM, FIGNL1, AC004967.7, AC073072.7, ZNF233, DKC1, TMEM145, RPL32P33, RP11-738O11.13, ZNF829, PPP5D1P, CIP2A, ZNF776, UTP14A, COA7, DEPDC1, FZD3, CENPE,
NCBP1, METTL2A, AC083873.4, ZNF772, RPL24P4, GUSBP1, TULP3, GSTCD, RBM4, ATG14, ZNF714, KIF18A, COX4I1P2, USP9YP3, ZNF765, POMK, LCE1A, POLR2D, PIAS2, CTD-3105H18.18, CEP295, CH17-333M13.1, WDR36, GFOD2, ZNF37A,
RP11-392P7.1, PSPH, PMFBP1, REX1BD, CENPI, INTS8, PTPN14, KIF15, ISG20L2, PDE6B, UHRF1, COA8, NUP205, RPL5P23, PTRH1, MKRN2OS, TOP3A, PRR11, KNSTRN, RP11-114G11.3, ZNF20, SIGLEC11, TTPAL, ZNF12, TTK,
FXN, U2SURP, TAS2R13, PALM2AKAP2, ZNF558, RP11-218F4.2, ACP7, RP11-298A10.1, MSH6, E2F8, ZNF71, MCM10, MAP7D3, BLM, MYL10, TENT4B, DDX18, UBA6, FAF1, RP3-369A17.2, IQGAP3, OFD1P6Y, RP5-1174J21.1, SNRNP48, PFAS,
ZNF85, CEP72, UCHL5, ZNF594, KIF3A, ZZZ3, GTPBP10, EMSY, KIF20B, COLEC10, UTP15, CDCA2, NUF2, ATR, MAD2L1, TRUB2, NDC1, LAIR2, STAG3L3, PUS1, KCNA7, ZC3H14, HAUS8, MRPL3, ZNF286A,
CEP128, POMZP3, NPY6RP, GINS4, DDX55, LRRC74B, NOL9, ZNF528, NUP42, DDX10, RMP64, CSTL1, AC073551.1, TPX2, POLR1G, EXO1, CIB2, POLA1, CKAP2L, HASPIN, ZNF92, BRCA2, CRCP, RACGAP1, RP11-744K17.8
